Organism: Xenopus tropicalis
Source: Alliance of Genome Resources disease annotations
Evidence codes: IEA electronic annotation

Associated genes (1):
- hps6 (HPS6, biogenesis of lysosomal organelles complex 2 subunit 3): implicated via orthology, IEA based on HPS6 (Hsa), Hps6 (Mmu)

Disease: Hermansky-Pudlak syndrome 6
A Hermansky-Pudlak syndrome that has material basis in homozygous or compound heterozygous mutation in the HPS6 gene on chromosome 10q24.
Identifier: DOID:0060544
Synonyms: HPS6; HPS6-RELATED CONDITION; HPS6-RELATED DISORDERS
Parent terms: is a Hermansky-Pudlak syndrome
